Set: Abnormal Pharyngeal Arch Morphology MP:0002884
Species: Mus musculus
Database: Enrichr library MGI Mammalian Phenotype Level 4 2024
Set type: genes associated with a phenotype
Resource: http://www.informatics.jax.org/

Genes (64):
Aldh1a2, Alg10, Ankmy2, Por, Arpc1a, Atp1b1, Ccm2, Cenpa, Chrd, Cpox, Csnk2a1, Dlc1, Dlx5, Dsp, Eng, Fgf8, Frs2, Gli3, Glmn, Got2, Hacd2, Hif1a, Hira, Hoxa3, Hsd17b7,
Ift172, Ift43, Ift88, Ipo9, Isl1, Isyna1, Itgb1, Krit1, Lats2, Tbx1, Mdh1, Mecom, Med12, Nog, Nr6a1, Nsmce2, Opa1, Pcgf1, Pcnp, Pdhb, Pigq, Prdm1, Psmg1, Rad17, Rad9a,
Ranbp1, Rdh10, Sass6, Sfmbt2, Slc30a9, Slc8a1, Smad1, Smad5, Tbx20, Tmem70, Uqcc3, Vcan, Vegfa, Vhl
